Gene list: BL835 (MLL4)
Species: Homo sapiens
Database: Harmonizome dataset NURSA Protein Complexes
Set type: protein complex
Association: protein-protein complex associations by identification of protein in complex recovered using IP-MS
Measurement: protein complex by immuno-precipitation followed by mass spectrometry

Genes (59):
- NUCLEOLIN (nucleolin multifunctional protein)
- RFC2 (replication factor C subunit 2)
- PCBP1 (poly(rC) binding protein 1)
- RESF1 (retroelement silencing factor 1)
- RPL10A (ribosomal protein L10a)
- MYH9 (myosin heavy chain 9)
- HSPA5 (heat shock protein family A (Hsp70) member 5)
- HSPA6 (heat shock protein family A (Hsp70) member 6)
- DDB1 (damage specific DNA binding protein 1)
- ACTG2 (actin gamma 2, smooth muscle)
- DSP (desmoplakin)
- HSPA8 (heat shock protein family A (Hsp70) member 8)
- TUBB4B (tubulin beta 4B class IVb)
- CXXC1 (CXXC finger protein 1)
- RPS8 (ribosomal protein S8)
- DDX5 (DEAD-box helicase 5)
- TARDBP (TAR DNA binding protein)
- RBBP5 (RB binding protein 5, histone lysine methyltransferase complex subunit)
- ANAPC5 (anaphase promoting complex subunit 5)
- EEF1A2 (eukaryotic translation elongation factor 1 alpha 2)
- RUVBL1 (RuvB like AAA ATPase 1)
- TUBB6 (tubulin beta 6 class V)
- BANP (BTG3 associated nuclear protein)
- TEDC2 (tubulin epsilon and delta complex 2)
- HNRNPK (heterogeneous nuclear ribonucleoprotein K)
- LMNA (lamin A/C)
- ANAPC2 (anaphase promoting complex subunit 2)
- TUBA1C (tubulin alpha 1c)
- SIL1 (SIL1 nucleotide exchange factor)
- DCD (dermcidin)
- TTC28 (tetratricopeptide repeat domain 28)
- MYL12B (myosin light chain 12B)
- HSPA1B (heat shock protein family A (Hsp70) member 1B)
- NPPB (natriuretic peptide B)
- TOP2A (DNA topoisomerase II alpha)
- DDX17 (DEAD-box helicase 17)
- NUMA1 (nuclear mitotic apparatus protein 1)
- UBA52 (ubiquitin A-52 residue ribosomal protein fusion product 1)
- DDX39A (DExD-box helicase 39A)
- UBQLN1 (ubiquilin 1)
- DHX9 (DExH-box helicase 9)
- DDX3Y (DEAD-box helicase 3 Y-linked)
- INPP5K (inositol polyphosphate-5-phosphatase K)
- ASH2L (ASH2 like, histone lysine methyltransferase complex subunit)
- HSPA2 (heat shock protein family A (Hsp70) member 2)
- MYL6 (myosin light chain 6)
- TUBB (tubulin beta class I)
- PBRM1 (polybromo 1)
- ACTG1 (actin gamma 1)
- ARL1 (ARF like GTPase 1)
- TUBB2A (tubulin beta 2A class IIa)
- TUBA3E (tubulin alpha 3e)
- RPL12 (ribosomal protein L12)
- TRIP13 (thyroid hormone receptor interactor 13)
- GTF2I (general transcription factor IIi)
- VIM (vimentin)
- ANAPC4 (anaphase promoting complex subunit 4)
- CDC27 (cell division cycle 27)
- RPL13 (ribosomal protein L13)
